monomeric IgA immunoglobulin complex
Canis lupus familiaris, Gene Ontology annotations

A protein complex composed of two identical immunoglobulin heavy chains of an IgA isotype and two identical immunoglobulin light chains, held together by disulfide bonds, and present in the extracellular space, in mucosal areas or other tissues, or circulating in the blood or lymph.

Identifier: GO:0071748
Synonyms: monomeric IgA antibody
Parent terms: is a IgA immunoglobulin complex, circulating
Aspect: cellular component
Evidence codes: IEA electronic annotation

Genes annotated directly (1):
- JCHAIN (joining chain of multimeric IgA and IgM): part of, IEA
